# Wolfram syndrome 2

Organism: Mus musculus
Source: Rat Genome Database disease ontology annotations
Evidence codes: IMP mutant phenotype; ISO sequence orthology

An autosomal recessive neurodegenerative disorder characterized by diabetes mellitus, high frequency sensorineural hearing loss, optic atrophy or neuropathy, and defective platelet aggregation resulting in peptic ulcer bleeding. It has material basis in autosomal recessive inheritance of homozygous or compound heterozygous mutation in the CISD2 gene on chromosome 4q24.

Genes annotated directly (1):
- Cisd2 (CDGSH iron sulfur domain 2): IMP PMID:19451219; ISO from OMIM; ISO from ClinVar PMID:17576681; 2 more

Identifier: DOID:0110630
Synonyms: CISD2-RELATED CONDITION; WFS2
Parent terms: is a autosomal recessive disease; is a sensorineural hearing loss; is a Wolfram syndrome; is a mitochondrial metabolism disease; is a Premature Aging
